Organism: Homo sapiens
Source: Harmonizome dataset Pathway Commons Protein-Protein Interactions
Set type: interacting protein
Association: protein-protein associations from low-throughput or high-throughput protein-protein interaction data
Measurement: association by data aggregation

Genes (8):
- EVL (Enah/Vasp-like)
- ITSN2 (intersectin 2)
- SUMO1 (small ubiquitin like modifier 1)
- SORBS1 (sorbin and SH3 domain containing 1)
- SMAD2 (SMAD family member 2)
- ONECUT1 (one cut homeobox 1)
- SH3RF1 (SH3 domain containing ring finger 1)
- SORBS2 (sorbin and SH3 domain containing 2)

Gene set: SEMA6A
sema domain, transmembrane domain (TM), and cytoplasmic domain, (semaphorin) 6A. The transmembrane semaphorin SEMA6A is expressed in developing neural tissue and is required for proper development of the thalamocortical projection (Leighton et al., 2001 [PubMed 11242070]).[supplied by OMIM, Feb 2011] (NCBI Entrez Gene Database, 57556)
Link: http://www.ncbi.nlm.nih.gov/gene/57556
